# phosphoenolpyruvate carboxykinase deficiency pathway

Organism: Homo sapiens
Source: Rat Genome Database Pathway Ontology annotations
Evidence codes: EXP inferred from experiment

A condition resulting from alterations in the gluconeogenesis pathway due to defects in the cytosolic PCK1 gene.

Genes annotated directly: EXP from SMPDB (22):
- SLC2A2 (solute carrier family 2 member 2)
- GAPDH (glyceraldehyde-3-phosphate dehydrogenase)
- TPI1 (triosephosphate isomerase 1)
- PCK1 (phosphoenolpyruvate carboxykinase 1)
- SLC25A11 (solute carrier family 25 member 11)
- PGAM2 (phosphoglycerate mutase 2)
- GALM (galactose mutarotase)
- ALDOA (aldolase, fructose-bisphosphate A)
- MPC1 (mitochondrial pyruvate carrier 1)
- FBP1 (fructose-bisphosphatase 1)
- PANK1 (pantothenate kinase 1)
- ENO1 (enolase 1)
- MDH2 (malate dehydrogenase 2)
- GPI (glucose-6-phosphate isomerase)
- PGAM1 (phosphoglycerate mutase 1)
- SLC37A4 (solute carrier family 37 member 4)
- HK2 (hexokinase 2)
- PGM1 (phosphoglucomutase 1)
- LDHAL6A (lactate dehydrogenase A like 6A)
- BPGM (bisphosphoglycerate mutase)
- G6PC1 (glucose-6-phosphatase catalytic subunit 1)
- PC (pyruvate carboxylase)

Identifier: PW:0002617
Synonyms: PCK1 deficiency pathway; PCK deficiency pathway; PEPCK deficiency pathway
Parent terms: is a liver disease pathway; is a inborn error of carbohydrate metabolism pathway
